GO term: purine-specific mismatch base pair DNA N-glycosylase activity
Species: Macaca mulatta
Database: Gene Ontology annotations
Description: Catalysis of the removal of purines present in mismatches, especially opposite oxidized purines, by cleaving the N-C1' glycosidic bond between the target damaged DNA base and the deoxyribose sugar. The reaction releases a free base and leaves an apurinic (AP) site.
Identifier: GO:0000701
Parent terms: is a mismatch base pair DNA N-glycosylase activity
Aspect: molecular function
Evidence codes: IBA biological aspect of ancestor; IEA electronic annotation

Genes annotated directly (2):
- PCNA (proliferating cell nuclear antigen): enables, IEA
- MUTYH (mutY DNA glycosylase): enables, IBA; IEA
